# trabecular layer of the atrium

Organism: Danio rerio
Source: Alliance of Genome Resources curated wild-type expression
Aspect: zebrafish anatomy

Trabecular layer of the atrial myocardium.

Genes expressed here (1):
- meis2b (Meis homeobox 2b): (Adult, RNA in situ) PMID:29762122

Identifier: ZFA:0005810
Parent terms: is a anatomical entity; is a portion of tissue; part of atrial myocardium; part of trabecular layer
